Organism: Homo sapiens
Source: Rat Genome Database disease ontology annotations
Evidence codes: IAGP association of genotype and phenotype

Genes annotated directly (1):
- ADAM3A (ADAM metallopeptidase domain 3A (pseudogene)): IAGP PMID:25491297

Disease: conjunctival squamous cell carcinoma
A conjunctival cancer characterized by abnormal growth of dysplastic squamous epithelial cells on the surface of the eye that arises from the conjunctiva that has infiltrated beyond the confines of the epithelial basement membrane.
Identifier: DOID:1748
Synonyms: conjunctival epidermoid carcinoma; invasive squamous cell carcinoma of the conjunctiva; ocular surface squamous neoplasia; squamous cell carcinoma of conjunctiva
Parent terms: is a squamous cell carcinoma; is a conjunctival cancer
